# allantois

Organism: Mus musculus
Source: Alliance of Genome Resources curated wild-type expression
Aspect: anatomical structure

Genes expressed here (248):
- Acvr1: (TS12, RT-PCR) PMID:20406889
- Acvr2b: (TS11, RNA in situ) PMID:7748787
- Acvrl1: (TS13, knock-in reporter) PMID:12970115; (TS12, RT-PCR) PMID:20406889
- Adamts9: (TS11, RNA in situ) PMID:15939373
- Aggf1: (TS11, RNA in situ) PMID:14613977
- Ahnak: (TS11, immunohistochemistry) PMID:14516657; (TS12, immunohistochemistry) PMID:14516657; 1 more
- Aldh1a2: (TS13, RNA in situ) PMID:9106168
- Alg3: (TS13, RNA in situ) PMID:42093611
- Alpl: (TS12, RT-PCR) PMID:8817450
- Alx3: (TS13, RNA in situ) PMID:9676189; (TS14, RNA in situ) PMID:9676189; 1 more
- Amph: (TS13, RNA in situ) PMID:18973680
- Apcdd1: (TS11, RNA in situ) PMID:15465500
- Aplf: (TS11, immunohistochemistry) PMID:33277378
- Aplnr: (TS12, RNA in situ) PMID:10473142
- Arf4 (ARF GTPase 4): (TS13, knock-in reporter) PMID:24586199
- Arpc1a: (TS13, RNA in situ) PMID:42093611
- Asb4: (TS13, northern) PMID:17636018
- Bambi: (TS11, RNA in situ) PMID:11165491; (TS12, RNA in situ) PMID:11165491
- Bltp2 (bridge-like lipid transfer protein family member 2): (TS13, RNA in situ) PMID:42093611
- Bmp2: (TS10, RNA in situ) PMID:19393343; (TS12, RNA in situ) PMID:18697220; 3 more
- Bmp4: (TS10, RNA in situ) PMID:19393343; (TS13, RNA in situ) PMID:19393343; 11 more
- Bmp5: (TS12, RNA in situ) PMID:10079236; (TS15, RNA in situ) PMID:10079236
- Bmp7 (bone morphogenetic protein 7): (TS15, RNA in situ) PMID:10079236; (TS10, RNA in situ) PMID:9006062; 7 more
- Bmpr1a: (TS12, RT-PCR) PMID:20406889; (TS13, RNA in situ) PMID:7750489
- Bmpr1b: (TS12, RT-PCR) PMID:20406889
- Brpf1: (TS15, knock-in reporter) PMID:25773539; (TS13, knock-in reporter) PMID:24646517
- Ccnd1: (TS10, RNA in situ) PMID:9603423; (TS12, RNA in situ) PMID:9603423
- Ccnd2: (TS12, RNA in situ) PMID:9603423
- Ccnd3: (TS12, RNA in situ) PMID:9603423
- Cd2ap: (TS12, immunohistochemistry) PMID:18177421
- Cd34: (TS12, RNA in situ) PMID:9310481; (TS15, immunohistochemistry) PMID:20980401
- Cd44: (TS12, immunohistochemistry) PMID:7507029
- Cdx4: (TS14, immunohistochemistry) PMID:7902125; (TS10, immunohistochemistry) PMID:7902125; 2 more
- Cgnl1: (TS13, RNA in situ) PMID:17462595
- Chp1: (TS13, RNA in situ) PMID:42093611
- Chrd: (TS13, RT-PCR) PMID:11784076
- Cib1: (TS13, northern) PMID:17975111
- Cnn2: (TS11, RNA in situ) PMID:18973680
- Commd1: (TS13, RNA in situ) PMID:17371845
- Crabp1 (cellular retinoic acid binding protein I): (TS11, RNA in situ) PMID:1849812
- Cyp26a1: (TS12, RNA in situ) PMID:11520679; (TS11, RNA in situ) PMID:10354487
- Daam2: (TS13, RNA in situ) PMID:15533824; (TS12, RNA in situ) PMID:15533824; 1 more
- Ddx11 (DEAD/H box helicase 11): (TS13, RNA in situ) PMID:22678773
- Dnajb6 (DnaJ heat shock protein family (Hsp40) member B6): (TS13, knock-in reporter) PMID:10021343
- Dnd1: (TS11, RNA in situ) PMID:15902260
- Dppa3: (TS12, immunohistochemistry) PMID:22019303; (TS13, immunohistochemistry) PMID:22019303
- Dusp6: (TS11, RNA in situ) PMID:11960712
- Dvl2: (TS12, RNA in situ) PMID:8887313
- Efna1: (TS11, RNA in situ) PMID:16466970; (TS12, RNA in situ) PMID:9831653; 1 more
- Eftud2: (TS11, RNA in situ) PMID:31276534
- Egfl7: (TS13, knock-in reporter) PMID:9986727
- Emilin1: (TS13, RNA in situ) PMID:12475644
- Epo: (TS12, immunohistochemistry); (TS10, immunohistochemistry); 1 more
- Epor: (TS12, immunohistochemistry); (TS11, immunohistochemistry); 1 more
- Ets1: (TS14, RNA in situ) PMID:8179996
- Evx1: (TS11, RNA in situ) PMID:7669696; (TS11, RNA in situ) PMID:1349539; 2 more
- Fgf18: (TS12, RNA in situ) PMID:31290205
- Fgf8: (TS10, RNA in situ) PMID:11566864; (TS11, RNA in situ) PMID:7768185
- Flrt2: (TS13, RNA in situ) PMID:18448090
- Flt4: (TS13, RNA in situ) PMID:7724599; (TS13, RNA in situ) PMID:9012504
- Fn1: (TS12, immunohistochemistry) PMID:376373; (TS12, immunohistochemistry) PMID:8306876; 1 more
- Foxf1: (TS13, RNA in situ) PMID:14745957; (TS13, RNA in situ) PMID:24633704; 3 more
- Foxf2 (forkhead box F2): (TS13, RNA in situ) PMID:14745957; (TS15, RNA in situ) PMID:14745957
- Foxh1: (TS13, RNA in situ) PMID:10349617; (TS12, RNA in situ) PMID:10349617
- Furin: (TS11, RNA in situ) PMID:9811571
- Gadd45g: (TS14, RNA in situ) PMID:21843656; (TS13, RNA in situ) PMID:21843656
- Gadd45gip1: (TS11, RNA in situ) PMID:18200042
- Gata1: (TS12, RT-PCR) PMID:10529424; (TS13, RT-PCR) PMID:10529424
- Gata3: (TS12, RNA in situ) PMID:10631184
- Gata4: (TS13, immunohistochemistry) PMID:11231080; (TS10, RNA in situ) PMID:9119112; 1 more
- Gata5: (TS10, RNA in situ) PMID:9119112
- Gata6: (TS10, RNA in situ) PMID:8660897; (TS10, RNA in situ) PMID:9119112
- Gbx1: (TS12, RNA in situ) PMID:12799077
- Gcn1 (GCN1 activator of EIF2AK4): (TS13, RNA in situ) PMID:42093611
- Gcnt2 (glucosaminyl (N-acetyl) transferase 2): (TS12, immunohistochemistry) PMID:1964408
- Gdf2: (TS12, RT-PCR) PMID:20406889
- Gli2: (TS11, RNA in situ) PMID:8150204
- Gli3: (TS11, RNA in situ) PMID:8150204
- Gmeb2: (TS13, RNA in situ) PMID:42093611
- Got2: (TS13, RNA in situ) PMID:42093611
- Gpc1: (TS11, RNA in situ) PMID:17107664
- Grk2: (TS12, RNA in situ) PMID:11044616
- Gtf2ird1 (general transcription factor II I repeat domain-containing 1): (TS10, immunohistochemistry) PMID:12971990; (TS11, immunohistochemistry) PMID:12971990
- Hand1 (heart and neural crest derivatives expressed 1): (TS12, RNA in situ) PMID:9576835; (TS13, RT-PCR) PMID:22966238; 1 more
- Hand2: (TS13, RT-PCR) PMID:22966238; (TS15, RT-PCR) PMID:22966238
- Has2 (hyaluronan synthase 2): (TS13, RNA in situ) PMID:10930438
- Hba-x: (TS13, RT-PCR) PMID:22966238; (TS15, RT-PCR) PMID:22966238
- Hbb-b1: (TS13, RT-PCR) PMID:10529424
- Hbb-bh1: (TS13, RT-PCR) PMID:10529424; (TS12, RNA in situ) PMID:9028937
- Hdac1: (TS13, immunohistochemistry) PMID:12032080
- Hey1: (TS13, RNA in situ) PMID:10415358; (TS14, RNA in situ) PMID:10415358
- Hgf (hepatocyte growth factor): (TS12, RNA in situ) PMID:8631159
- Hhex: (TS12, RNA in situ) PMID:9389666; (TS11, RNA in situ) PMID:9389666; 1 more
- Hmgb1: (TS13, RNA in situ) PMID:8180479
- Hoxa3: (TS12, RNA in situ) PMID:2904354; (TS11, RNA in situ) PMID:2904354
- Hoxa7: (TS13, RNA in situ) PMID:2575552
- Hoxb6: (TS11, RNA in situ) PMID:8770553; (TS13, RNA in situ) PMID:8770553; 2 more
- Hoxb7: (TS11, RNA in situ) PMID:1983116; (TS11, RNA in situ) PMID:8096483
- Hoxb8 (homeobox B8): (TS11, RNA in situ) PMID:8096483
- Hoxc8: (TS12, immunohistochemistry) PMID:9482889; (TS12, immunohistochemistry) PMID:9723177; 4 more
- Hoxc9: (TS14, RNA in situ) PMID:1723949
- Htra1: (TS12, immunohistochemistry) PMID:15557215
- Id1: (TS11, RNA in situ) PMID:8989524
- Ifitm1: (TS11, RNA in situ) PMID:14516695; (TS13, knock-in reporter) PMID:23115618
- Ifitm3: (TS13, immunohistochemistry) PMID:23639725; (TS14, immunohistochemistry) PMID:23639725; 3 more
- Ifrd1: (TS11, RNA in situ) PMID:9722946
- Igf2: (TS12, immunohistochemistry) PMID:1964408; (TS12, RNA in situ) PMID:1964408; 1 more
- Igf2r (insulin-like growth factor 2 receptor): (TS12, immunohistochemistry) PMID:1964408; (TS15, knock-in reporter) PMID:9076684; 2 more
- Isl1: (TS13, immunohistochemistry) PMID:38923264; (TS15, RNA in situ) PMID:19580802; 1 more
- Katnb1: (TS15, knock-in reporter) PMID:28791777; (TS13, knock-in reporter) PMID:28791777
- Kctd5: (TS13, RNA in situ) PMID:42093611
- Kdm5b: (TS11, RNA in situ) PMID:14613977
- Kdr: (TS12, immunohistochemistry) PMID:9778509; (TS12, immunohistochemistry) PMID:16835439; 16 more
- Kit: (TS13, RNA in situ) PMID:1713863; (TS15, immunohistochemistry) PMID:20980401
- Kitl: (TS11, RT-PCR) PMID:21998739
- Kmt2c: (TS12, RNA in situ) PMID:16459028
- Lef1: (TS11, RNA in situ) PMID:8223271
- Lemd3: (TS12, RNA in situ) PMID:18697220
- Limk1: (TS15, RNA in situ) PMID:8541208
- Lmo2 (LIM domain only 2): (TS12, RNA in situ) PMID:10631184; (TS11, RNA in situ) PMID:10631184
- Lrp4: (TS11, RNA in situ) PMID:16434236
- Mad2l2: (TS11, RT-PCR) PMID:24356953
- Mapk1: (TS10, immunohistochemistry) PMID:12925581
- Mapk3: (TS10, immunohistochemistry) PMID:12925581
- Meg3: (TS13, RNA in situ) PMID:9626496
- Mesp1: (TS11, RNA in situ) PMID:10393122; (TS11, knock-in reporter) PMID:25296024
- Mest: (TS11, RNA in situ); (TS13, RNA in situ)
- Mga: (TS13, knock-in reporter) PMID:29066359
- Mir107: (TS15, RNA in situ) PMID:20558326
- Mir503hg: (TS12, RNA in situ) PMID:31784461
- Mixl1: (TS10, RNA in situ) PMID:11084649; (TS11, immunohistochemistry) PMID:24632399; 5 more
- Mmp17: (TS15, knock-in reporter) PMID:28926609
- Mmrn2: (TS11, RNA in situ) PMID:14996434; (TS13, RNA in situ) PMID:14996434
- Msgn1: (TS10, RNA in situ) PMID:22546692
- Msx1: (TS15, RNA in situ) PMID:2565810; (TS13, RT-PCR) PMID:22966238; 5 more
- Msx2: (TS12, RNA in situ) PMID:27435625; (TS13, RT-PCR) PMID:22966238; 2 more
- Myh10: (TS11, immunohistochemistry) PMID:30044719
- Myh9: (TS11, immunohistochemistry) PMID:30044719
- Nck1: (TS11, knock-in reporter) PMID:12808099
- Nck2: (TS11, knock-in reporter) PMID:12808099
- Nf2: (TS13, RNA in situ) PMID:16894610
- Nhlrc2: (TS11, knock-in reporter) PMID:35258166
- Notch1: (TS11, immunohistochemistry) PMID:17685488; (TS12, RNA in situ) PMID:1426644; 1 more
- Notch2: (TS13, knock-in reporter) PMID:10393120
- Notch4: (TS13, RNA in situ) PMID:9189758
- Nsun2: (TS13, RNA in situ) PMID:23816522; (TS11, RNA in situ) PMID:23816522
- Nsun3: (TS11, RNA in situ) PMID:23816522
- Nsun4 (NOL1/NOP2/Sun domain family, member 4): (TS13, RNA in situ) PMID:23816522
- Nsun5: (TS13, RNA in situ) PMID:23816522; (TS11, RNA in situ) PMID:23816522
- Nsun6: (TS11, RNA in situ) PMID:23816522; (TS13, RNA in situ) PMID:23816522
- Nsun7: (TS11, RNA in situ) PMID:23816522; (TS13, RNA in situ) PMID:23816522
- Nuak1: (TS11, knock-in reporter) PMID:16715502
- Nxf7 (nuclear RNA export factor 7): (TS13, RNA in situ) PMID:23675524; (TS11, RNA in situ) PMID:23675524
- Olfm1: (TS11, RNA in situ) PMID:12385760
- Olfml3: (TS11, knock-in reporter) PMID:16172977; (TS12, knock-in reporter) PMID:16172977
- Or52e19b: (TS13, immunohistochemistry) PMID:26116001
- Pagr1a: (TS12, RNA in situ) PMID:24633704
- Pdgfra: (TS12, immunohistochemistry) PMID:9199674
- Pecam1: (TS13, immunohistochemistry) PMID:21932311; (TS15, immunohistochemistry) PMID:9137078; 5 more
- Pgm1: (TS13, RNA in situ); (TS13, RNA in situ) PMID:42093611
- Pgp: (TS13, western) PMID:27731369; (TS13, immunohistochemistry) PMID:27731369
- Phlda2: (TS11, RNA in situ) PMID:12141432; (TS15, RNA in situ) PMID:12141432; 1 more
- Pi4kb: (TS11, immunohistochemistry) PMID:38230579
- Plcg1: (TS15, knock-in reporter) PMID:11744703
- Plet1: (TS11, RNA in situ) PMID:22008794
- Plpp3: (TS13, RNA in situ) PMID:19123136; (TS13, knock-in reporter) PMID:19123136; 2 more
- Postn (periostin, osteoblast specific factor): (TS13, RT-PCR) PMID:22966238; (TS15, RNA in situ) PMID:22966238; 1 more
- Pou5f1: (TS14, immunohistochemistry) PMID:18213575; (TS13, immunohistochemistry) PMID:18213575; 2 more
- Ppp1r35: (TS11, knock-in reporter) PMID:32628936
- Prdm4: (TS11, RNA in situ) PMID:23918801
- Prdm6 (PR domain containing 6): (TS11, RNA in situ) PMID:17662997; (TS13, northern) PMID:17662997
- Prrx1: (TS11, RNA in situ) PMID:7577675; (TS14, RNA in situ) PMID:7577675
- Prrx2: (TS14, RNA in situ) PMID:7577675; (TS13, RNA in situ) PMID:1680375
- Ptpn12: (TS12, RNA in situ) PMID:17070019
- Rara: (TS11, RNA in situ) PMID:9097025; (TS13, RNA in situ) PMID:9097025
- Rarg: (TS13, RNA in situ) PMID:9097025; (TS11, RNA in situ) PMID:9097025
- Rdh10: (TS12, RNA in situ) PMID:17849458
- Ric8a (RIC8 guanine nucleotide exchange factor A): (TS11, immunohistochemistry) PMID:21069829; (TS13, immunohistochemistry) PMID:21069829; 1 more
- Rprd2: (TS13, RNA in situ) PMID:42093611
- Rspo3: (TS13, RNA in situ) PMID:17035101; (TS12, knock-in reporter) PMID:16963017; 4 more
- Runx1: (TS13, knock-in reporter) PMID:10226014; (TS11, knock-in reporter) PMID:24632399; 3 more
- Rybp (RING1 and YY1 binding protein): (TS13, immunohistochemistry) PMID:16055728; (TS13, immunohistochemistry) PMID:39676794
- Sall1: (TS11, RNA in situ) PMID:11231076
- Sall3: (TS11, RNA in situ) PMID:8798152; (TS11, RNA in situ) PMID:11231076
- Sall4: (TS13, RNA in situ) PMID:30401915; (TS13, immunohistochemistry) PMID:30401915
- Samd1 (sterile alpha motif domain containing 1): (TS13, RT-PCR) PMID:36810619
- Scube1: (TS14, RNA in situ) PMID:11087664
- Septin9: (TS12, RNA in situ) PMID:12039034
- Sfrp1: (TS13, knock-in reporter) PMID:18371946
- Sgce: (TS14, RNA in situ) PMID:10757814
- Skil: (TS13, RNA in situ) PMID:8834472
- Slc30a9: (TS13, RNA in situ) PMID:42093611
- Smad1: (TS11, knock-in reporter) PMID:12351174; (TS10, knock-in reporter) PMID:12351174; 1 more
- Smad5 (SMAD family member 5): (TS11, RNA in situ) PMID:11566864; (TS12, RNA in situ) PMID:10079226
- Smad9: (TS11, RNA in situ) PMID:11566864; (TS13, knock-in reporter) PMID:16765933
- Smarca2: (TS11, immunohistochemistry) PMID:11231080; (TS13, immunohistochemistry) PMID:11231080
- Smarca4: (TS13, RNA in situ) PMID:7904967
- Snai1 (snail family zinc finger 1): (TS13, RNA in situ) PMID:10655586; (TS13, RNA in situ) PMID:15155580; 2 more
- Snai2: (TS13, RNA in situ) PMID:9659933; (TS13, RNA in situ) PMID:10655586; 1 more
- Sod1: (TS11, RNA in situ) PMID:17786570
- Sox17: (TS12, RNA in situ) PMID:18523156
- Sox18: (TS11, RNA in situ) PMID:10742113; (TS13, RNA in situ) PMID:10742113; 1 more
- Sox4: (TS13, RNA in situ) PMID:20596238; (TS15, RNA in situ) PMID:20596238
- Sox7: (TS11, knock-in reporter) PMID:28577909
- Stt3b: (TS13, RNA in situ) PMID:42093611
- Suv39h1: (TS13, RNA in situ) PMID:11094092
- T: (TS12, immunohistochemistry) PMID:16545989; (TS12, immunohistochemistry) PMID:28389228; 6 more
- Tal1: (TS13, RT-PCR) PMID:10529424; (TS12, RT-PCR) PMID:10529424
- Tasor: (TS11, RNA in situ) PMID:28839193
- Tbx2: (TS15, RT-PCR) PMID:22966238; (TS13, RNA in situ) PMID:15459098; 1 more
- Tbx20: (TS10, RNA in situ) PMID:11118890; (TS13, RNA in situ) PMID:10940636; 3 more
- Tbx4: (TS13, RNA in situ) PMID:21932311; (TS13, RNA in situ) PMID:8853987; 10 more
- Tbx5: (TS13, RT-PCR) PMID:22966238; (TS11, RNA in situ) PMID:8853987; 1 more
- Tcf7: (TS11, RNA in situ) PMID:8223271
- Tedc2: (TS13, RNA in situ) PMID:42093611
- Tek: (TS12, RNA in situ) PMID:7647376
- Tfap2a (transcription factor AP-2, alpha): (TS15, RT-PCR) PMID:22966238; (TS13, RT-PCR) PMID:22966238
- Tgds (TDP-glucose 4,6-dehydratase): (TS13, RNA in situ) PMID:42093611
- Tgfb1: (TS13, RNA in situ) PMID:1696875; (TS10, RNA in situ) PMID:1696875
- Tgfb2 (transforming growth factor, beta 2): (TS12, RNA in situ) PMID:7687212
- Tgfbr2: (TS12, RNA in situ) PMID:8541216
- Tle3: (TS11, RNA in situ) PMID:8989517; (TS12, RNA in situ) PMID:8989517
- Tmed2: (TS14, RNA in situ) PMID:20178780; (TS13, RNA in situ) PMID:20178780
- Tnfaip2 (tumor necrosis factor, alpha-induced protein 2): (TS15, RNA in situ) PMID:8106408
- Traf7: (TS13, RNA in situ) PMID:42093611
- Tsc22d1: (TS11, RNA in situ) PMID:10473130
- Twist1 (twist basic helix-loop-helix transcription factor 1): (TS13, RNA in situ) PMID:7547472; (TS13, RNA in situ) PMID:12086465; 6 more
- Twsg1: (TS12, knock-in reporter) PMID:15843411
- Urm1: (TS13, RNA in situ) PMID:42093611
- Usb1: (TS13, RNA in situ) PMID:42093611
- Usp2: (TS11, immunohistochemistry) PMID:14686789
- Vcam1 (vascular cell adhesion molecule 1): (TS11, immunohistochemistry) PMID:7539357; (TS13, immunohistochemistry) PMID:16835439; 6 more
- Vegfa: (TS12, knock-in reporter) PMID:10433823; (TS12, RNA in situ) PMID:7647376
- Vegfb (vascular endothelial growth factor B): (TS13, RNA in situ) PMID:10340753
- Vegfc: (TS13, RNA in situ) PMID:9012504
- Vps26a: (TS13, RNA in situ) PMID:1638986
- Wnt11: (TS11, RNA in situ) PMID:8951078
- Wnt2: (TS12, RNA in situ) PMID:8951051
- Wnt5a (WNT family member 5A): (TS11, RNA in situ) PMID:10021340; (TS12, RNA in situ) PMID:7915533; 1 more
- Wtap: (TS11, knock-in reporter) PMID:18224709
- Zbtb16: (TS13, RNA in situ) PMID:7623123
- Zdhhc13: (TS13, RNA in situ) PMID:25478910
- Zdhhc17: (TS13, RNA in situ) PMID:25478910
- Zfp202: (TS12, RNA in situ) PMID:18523156
- Zfp703: (TS11, RNA in situ) PMID:27090637
- Zfpm1: (TS13, RNA in situ) PMID:9230307
- Zmiz1: (TS11, RNA in situ) PMID:18053775; (TS13, RNA in situ) PMID:18053775
- Zscan10: (TS11, RNA in situ) PMID:16971461

Further genes annotated to more specific terms (17):
Zfp423, Vwf, Hsp90aa1, Hoxa10, Tbx3, Cdx2, Tcf12, Acta2, Fgf3, Hoxd10, Pitx1, Hoxa11, Ecsit, Flt1, Grn, Tie1, Thbd

Identifier: EMAPA:16107
Parent terms: part of extraembryonic component
Child terms with annotated genes: allantois mesoderm (24); allantois mesenchyme (16); allantois blood vessel (6); allantois endothelium (3); primordial germ cell of base of allantois (4); Allantoic Core Domain (4)
